Myopathy, Epilepsy, and Progressive Cerebral Atrophy
Rattus norvegicus, Rat Genome Database disease ontology annotations

Identifier: DOID:9003980
Synonyms: MEPCA
Parent terms: is a epilepsy; is a myopathy; is a brain disease
Evidence codes: ISO sequence orthology

Genes annotated directly (1):
- Alg14 (ALG14, UDP-N-acetylglucosaminyltransferase subunit): ISO from OMIM; ISO from ClinVar PMID:23404334
